Organism: Homo sapiens
Source: Harmonizome dataset DisGeNET Gene-Disease Associations
Set type: disease
Association: gene-disease associations curated from genetic association studies
Measurement: genetic association by data aggregation from genome-wide association and other genetic association studies

Genes (381):
ABCB1, ABCG2, ABL1, ADAM10, ADIPOQ, AGER, AKT1, ANGPTL4, ANPEP, ANTXR2, AP5B1, APEX1, AQP5, ARF6, ARHGEF5, ARHGEF7, ARL4C, ASAP1, ASCC1, ATF3, ATG4B, ATG5, ATM, BAX, BCL2,
BCL2L12, BDNF, BECN1, BMAL1, BMI1, BMP1, BRCA1, BRD4, BRINP3, BSG, CASP3, CASP9, CAV1, CBR1, CBX3, CCK, CCL20, CCL22, CCL3, CCL4, CCL4L1, CCL4L2, CCN2, CCND1, CCR5,
CCR6, CCR7, CD274, CD40, CD6, CD63, CD80, CD86, CDC42EP4, CDC45, CDC6, CDH1, CDKN2A, CDT1, CEACAM1, CEP135, CHAF1A, CHAF1B, CKAP4, CLDN1, CLDN7, CLOCK, CNOT7, CNOT8, CNTN1,
COL5A1, COL5A2, CREBBP, CRP, CSDE1, CTNNB1, CTR9, CTRL, CTSC, CTSK, CUX1, CXCL10, CXCL12, CXCL14, CXCL6, CXCL8, CXCL9, CXCR3, CXCR4, DAG1, DAPK1, DCTN6, DDX60, DICER1, DNAJB7,
DND1, DNER, E2F1, EGF, EGFR, EIF4E, ELAVL2, ELP1, EPAS1, EPB41L5, EPHA2, EPHA3, EPHA8, EPHB2, ERBB2, ERBB3, ERBB4, ERCC2, ERCC3, ERCC4, ERVH48-1, ETV4, EZH2, EZR, FADD,
FBLIM1, FBXO32, FBXW7, FGF13, FGF2, FGFR1, FHL2, FIS1, FLT4, FLVCR1, FMNL3, FNDC3B, FOSL2, FOXC1, FOXC2, FOXM1, FOXP3, FRMD4A, FSCN1, FZD2, FZD7, FZR1, GADD45A, GBP6, GEMIN2,
GJA1, GNAI2, GOPC, GORASP1, GTF2H1, GTF2H2, GTF2H3, GTF2H4, GTF2H5, GUK1, HCLS1, HGF, HIF1A, HK1, HK2, HMGA2, HMGB1, HOXD8, HPGD, HSPB1, HSPB2, HSPB3, HSPG2, IFI27, IFIT3,
IFNA2, IFNB1, IFNG, IGF1R, IGF2BP1, IL10, IL17A, IL17F, IL18, IL2, IL2RB, IL33, ING5, INSR, IRX1, IRX5, ISYNA1, ITGA3, ITGA7, ITGB5, ITK, JAG1, JAK3, KAT2B, KAT6B,
KDM1A, KHDRBS1, KHSRP, KIT, KRT19, LAMC2, LGALS3, LGR4, LILRB1, LOXL2, LPA, LRP6, LSS, MACC1, MAK16, MAP1LC3B, MAP2K4, MAPK1, MAPK3, MAPK4, MARCHF1, MAU2, MCM2, MFAP5, MFF,
MGMT, MLH1, MMP1, MMP14, MMP2, MMP7, MMP8, MMP9, MSH2, MT-CO2, MTDH, MTOR, MTUS1, MYC, MYCBPAP, MYO6, NFKB1, NHERF2, NME1, NME1-NME2, NME2, NOP53, NOS2, NOTCH1, NOX4,
NPR1, NR1H2, NRP1, NRP2, OAS2, OLFM4, OSR1, P2RY4, PAK1, PARVB, PAX6, PDCD1, PDCD4, PDGFRA, PDGFRB, PGPEP1, PIK3CA, PIK3CB, PIK3CD, PIK3CG, PIK3R4, PKM, PLAU, PLS3, PNO1,
PODXL, POU5F1, PPP1R2C, PRCP, PRDX1, PRL, PROM1, PRR11, PRRX1, PSIP1, PSMD9, PTBP1, PTEN, PTGS2, PXN, RAB3GAP2, RBMS3, RBP1, RDX, RECQL, RELA, RHOA, RIPK4, ROCK2, ROR2,
RPE65, RPS6, RSPO2, RUNX3, SATB1, SCAF11, SDC1, SEMA3A, SEMA3E, SEMA3F, SEMA6A, SFRP1, SIGLEC7, SIX2, SKP2, SLC22A3, SLC2A1, SLC5A1, SMAD3, SMUG1, SNAI2, SNIP1, SOD2, SOX2, SOX7,
SOX8, SP1, SPAAR, SPP1, SPRR2A, SQSTM1, SRC, SRRM2, STAT3, STIP1, SUZ12, SYT1, TAS2R13, TCF3, TERT, TFE3, TGFB1, TGFBR3, TICAM2, TLR5, TLR7, TMED7, TMED7-TICAM2, TMEM40, TNC,
TNF, TNFRSF10B, TNFRSF10C, TNFRSF10D, TNFRSF1A, TNFRSF1B, TOP2B, TP53, TP63, TRIB3, TRIM14, TUG1, TWIST1, TWIST2, TYMS, UVRAG, VEGFA, VEGFC, VEGFD, VIM, WNK1, WNT5A, WNT7A, XIAP, XPR1,
XRCC1, ZEB1, ZEB2, ZFX, ZNF471, ZNRD2

Gene list: Squamous Cell Carcinoma Of Tongue
Link: https://www.disgenet.org/browser/0/1/0/C0349566
